Organism: Homo sapiens
Source: Harmonizome dataset COMPARTMENTS Text-mining Protein Localization Evidence Scores
Set type: cellular component
Association: protein-cellular component associations from automated text-mining of biomedical literature
Measurement: association by text-mining

Genes (113):
ACP3 FTL FTH1 PPBP PF4 TTN PALLD ROR2 LPP UBAC1 LMOD1 TG VCL ARSH BCS1L GUSB CD63 ACTN1 HPS3 UBL5 CTSD NEB CTSS LYZ POMC
DMD CALD1 ZRANB2 CTSB GYPC CD68 ARMC9 REN ALPG ALPL ALPP PARVA MARCHF7 HLA-A PIK3C2A INS SULT1A4 DCAF7 HPS6 F8 CAT HSD3B1 DPP7 VWF ITGA2B
HPS5 CALCA CD34 SULT1A1 NPB NT5E PROS2P GCG ZYX ACTG1 CHAT RGN MB KCNK10 ENTPD5 PGM1 VPS33B SELP LXN HSPB7 SYP BLOC1S4 TPM1 PCLAF ACTB
WRNIP1 CCL15 ENO2 ATAD2 ACP2 CD226 ANKK1 DNPH1 TYRP1 GFAP CRYAB VASP ITGAX TPM4 B3GAT1 FN1 PIWIL1 DUOXA1 FLNC KCNK2 CSH1 CSN1S1 CBS EML1 TAC1
CSH2 TH CNOT8 SLC38A2 TRIP6 UNK MYH11 HEXA FERMT2 CD37 ACHE NEBL SFTPB

Gene set: dense body
An electron dense body which may contain granules. (Gene Ontology, GO_0097433)
